Organism: Mus musculus
Source: miEAA, NPInter mature

microRNAs (1):
- mmu-miR-6240

microRNA set: 2810474O19Rik
